Organism: Mus musculus (genes given as human orthologs)
Source: ChEA3, ENCODE ChIP-seq library
Content: genes bound by the factor in one ENCODE ChIP-seq experiment

Putative targets (1740):
E2F8, GPR180, DIDO1, SNX5, SNRPA1, VPS29, ADK, HEXD, THOC2, UTP23, LUC7L3, CENPU, SMC5, AP4E1, CENPP, C2CD5, BHLHE40, ADPGK, SEC23B, NAA40, DEPDC1, LSM2, ATP8A1, SUZ12, ABRAXAS1,
VAMP3, CSRP1, MNS1, RPA2, MBD4, CCDC88A, NUDT6, HIGD2A, CMTR1, GCAT, ZBTB3, RFC5, FASTKD2, XRCC4, PAQR4, MCU, ETF1, HNRNPUL2, RELL1, H4C3, GAPDH, NABP2, TMEM109, PHB2, RPS5,
DESI1, THRAP3, SPTY2D1, GORAB, LARP4B, VEGFA, BIRC6, GNB1L, BRCA1, ATG14, HAUS2, E2F3, SRSF1, POC5, DUT, SRGAP2, NUDT2, PAPOLA, OTULINL, H4C8, RPL35A, COQ7, PDS5B, IRAK1BP1, IER2,
IFIT2, KNSTRN, SERBP1, TIPE1, RHEBL1, COPG1, TRMT6, CENPW, C2CD2L, PXMP2, SF1, MRPS18B, SNRNP35, SH3GL1, TAOK2, H2AC11, RPL39, AMDHD1, NEMP2, KAT7, DTYMK, CRKL, ILF3, CLHC1, ANKLE1,
UBA52, DLGAP5, SHC1, YTHDF2, FAM110A, TDP2, SCAF4, FHOD1, NSL1, ESCO2, DCPS, NMRAL1, YARS1, EFCAB11, SGF29, WDHD1, PUS7L, NUCB1, SFSWAP, KLHL11, POLA2, RETREG3, TIAL1, SNAPIN, SSU72,
ODF2L, PMM2, TMEM209, CEP72, TESK2, GFI1B, H3C11, FANCM, ING4, DENND1A, CCDC138, NUP153, DPAGT1, HSPBP1, TMEM45A, RFX2, MGAT1, MAGT1, TTC13, CETN3, EHD4, SLC10A7, TRPM7, RAC1, PPP4R3A,
PSAT1, SPOP, RCCD1, RTTN, RAD18, PSME3, SMYD4, GYS1, PDE12, LBR, COA3, MTHFD1L, ERCC6L, SLC26A6, VPS51, TMEM186, NSUN5, GIN1, BTD, RELT, DCTPP1, POLR3GL, CHEK1, XRCC6, POLE3,
SLC29A2, SERTAD2, SUGT1, ABHD13, MRPS12, SLC43A3, RPA3, CAPRIN2, SASS6, UCP2, APLF, TONSL, MED8, SIRAL2, LSM6, MAGOH, SAXO6, RNU11, ESPL1, SCAMP4, WWP2, CEP152, WBP11, SPC24, BRCA2,
MDM2, PFKFB4, HNRNPK, H3C2, PMAIP1, SETDB2, PIGB, CENPM, PRPF19, PRKD2, MYG1, CSTF2T, NEAT1, PANK3, FEN1, TRIP13, PARP11, H2BC12, NEK2, MELK, TAPBP, MRE11, PELP1, CC2D1B, TRIM68,
SOD1, INSIG1, TROAP, PALB2, SOCS3, SINHCAF, MRPL24, MYC, LPAR2, CASP8AP2, DHX15, SLC39A7, MTCP1, LY75, INF2, DHODH, NR4A2, PSMC2, ORMDL1, CDK2, KBTBD2, YTHDC1, FBXO44, MKRN2, SOWAHC,
RUMY1, MTHFD1, PABPC1, MUTYH, POLR2M, TAF15, MSH3, SHPRH, KDM5D, MZT1, SLC9A8, CINP, RFX1, KMT5A, PDE6D, PARP2, TERF2, ALG3, CDK1, U2AF1, PIGM, MOAP1, EIF3D, H2AX, PSMA1,
TBC1D23, UBXN11, NRDE2, CDK5RAP2, PBK, CLCC1, KLF13, CHEK2, EIF2S2, PLEKHA1, TPR, COG4, GTF3C5, LAMTOR2, KXD1, RPS18, ORC1, GNB2, PRIM1, HNRNPR, CFAP20, OSBPL7, DHX40, ITPRIP, G3BP2,
CASP2, CCDC174, RCBTB1, SENP2, GTPBP2, MDN1, NUP37, CMC2, YLPM1, TCEA1, RPS26, MAP3K14, PPP1R16A, RPL37A, WRAP53, CCNG2, CNBP, CEP57L1, MCM8, ATXN7L3, DNAH1, CHAF1A, CENPL, CNOT4, STUB1,
HSPA8, FOXD2, SMC4, TMEM170A, LEPROT, DCTN5, CSTF2, CCNF, DRC9, TXLNA, TMED5, POLR1G, MBOAT7, NEMP1, H2BP2, SGO1, KIFC1, RPA1, RBM14, ETAA1, TAB1, MAPK3, TIMM50, SLF2, OXSR1,
HSP90AA1, ARHGAP11A, TMEM214, ANAPC10, CALM2, MCM6, DCK, ANAPC15, TUBG1, GTF2B, KATNB1, PHTF2, BAZ1B, MTERF3, OIP5, CAMLG, EIF4A1, NAA10, HNRNPAB, TTF1, FANCL, HARS1, MRPL39, CEP112, FOXN2,
MMGT1, COX7C, MCM5, AHCTF1, AURKB, RBCK1, RAD21, HEY2, GLOD4, MFSD11, WDR90, ZFAT, KIF18A, CTNNBIP1, CDK5RAP1, RPL7L1, TMEM14C, BCL2L1, IFT74, RHNO1, CCDC15, HNRNPLL, DSN1, LRRC49, BRD9,
CHTF18, NCBP1, FRG1, DDX11, ERI1, ORC6, RAD51AP1, PHGDH, GTF2H1, TBCCD1, CDK5RAP3, BUB1B, CDS2, RPL10, GNAZ, DHRS7B, TATDN3, MIS18A, TEX9, MRPS23, HPRT1, NCAPD3, POLH, VMA22, METTL14,
DNAJC8, GPR19, DDHD1, IMP4, GID4, MED9, HJURP, PIP4P1, ACADSB, TMEM167A, FDPS, CHCHD4, SKA1, AK2, ATP6V1C1, UGGT1, ERICH1, COX18, PEX19, SARS2, CPSF2, ABCC10, UBE2T, RPS10, UTP3,
PGP, H2BC14, HCFC1R1, PNKP, KLF10, YEATS4, SAE1, KNTC1, CXCL10, TBC1D31, MEN1, DGCR8, TRPC2, TOP2A, TCTN3, NAGK, CKLF, MCM3, SKA2, CEP97, PLK1, TOPBP1, CNPY4, CENPE, ASNSD1,
TFRC, CNOT8, ACTR1A, DDOST, KLHL27, PPP1R21, PTRHD1, OPTN, ZZEF1, LIMK2, NME7, BPGM, PACC1, XRCC3, RBMXL1, LIN9, RUVBL2, PEX1, AGBL3, SNX3, DOP1A, PCNX3, ZC3H6, MAP1A, TSSC4,
CYB5D2, TRAM1, TOB2, CHRAC1, CIRBP, TXNL1, SF3B3, GABPB2, SNORD43, SNRPB, PMM1, RAD54B, SAFB2, SEC62, RAD9B, TMEM143, RACGAP1, GLS, SMCHD1, KIF11, SNX17, H2BC3, DCP2, PSMB7, AKAP8,
SPAG5, RAVER1, DDX39B, IPO7, FASTKD3, TBC1D17, TARBP2, DPM3, MTMR4, PCBP2, ISY1, NUCKS1, PTMA, RPIA, CIAO2A, SRSF7, SMG9, DHX9, HAUS3, EHD3, MBNL3, SNRNP25, DMTF1, PIMREG, NUP85,
TIMMDC1, SMC3, CASP8, NCAPD2, SCLT1, CRNKL1, H4C12, NUDCD1, LMBR1L, CENPF, CFAP184, SNRNP70, ENKD1, TMEM60, EIF1, SRPRA, UBE2N, TRMT2A, TMEM179B, DAZAP1, PPIL1, DNA2, NET1, CENPB, CSPP1,
GINS2, HAUS5, TIMELESS, MIR212, CWC25, CCDC57, RPAIN, EIF3A, RANBP3, TCEAL9, NKAP, SMARCC1, TAF11, MBD1, NADK2, CHKB, NXT1, DXO, TRIM25, TMED1, RNF8, DNAJC2, TMEM69, PJA1, RBM3,
TTLL9, SAFB, HIRIP3, MEAF6, ARF4, H4C4, CTDSPL2, NFKBIL1, DNAJC9, PAICS, ATP5F1A, BRMS1L, LRRC45, LBH, CARS2, CDCA7, CD44, MPV17L2, TSTD2, CEP192, MYO9B, ERLIN2, PPOX, ZFP36L1, COA4,
RPP21, RNF10, WDPCP, PLEKHJ1, PAF1, NFE2L2, LIPH, TRAPPC6B, TCF19, HARS2, CNOT9, GGACT, BRD8, SNRNP48, TACC3, SPG7, SIL1, PARS2, AP3M1, PSAP, MFN1, AARS1, PIGU, TRIM33, CEP57,
CDC5L, MRPL27, NQO2, CTCF, DRG1, RPL7, TNFSF9, GATAD2A, ZBTB33, H2BC11, H2AZ2, USP32, MRPL30, E2F7, RPS20, ASF1B, ADARB1, SMCR8, CRADD, BRIP1, NUP107, CDC123, ING2, TFAP4, METTL15,
CDNF, FANCG, OST4, HMGXB4, ATP1B2, DNAJC10, PABIR2, CENPS, TUBA1C, ZMAT1, KCTD2, WEE1, SNHG5, RPS6KA5, ZFAND6, PCNT, MASTL, UBE2L3, STN1, ESYT1, METTL4, PA2G4, NLE1, RPUSD2, ARL5A,
SNRPC, RRP1B, TNKS, ERH, EXOC4, ABCE1, RRAD, NRGN, FOXM1, MTA2, BCAP31, UBA1, LSM5, EIF5B, ZFAND2A, BRAT1, PRIMPOL, POLR1HASP, NDE1, MIIP, TXNDC12, TRA2A, H4C6, FAF1, PPP1R8,
GTF3C2, SPHK2, NHLRC2, AARSD1, CNTRL, MRPS17, PSENEN, DHX36, CDCA8, SBDS, RGMB, SPC25, MRPS18C, ATP5PD, SP2, PMF1, XPC, ATP5MF, RER1, RHBDD3, EIF4EBP2, MIS12, TMEM39B, PTDSS1, COX8A,
CCHCR1, ITPR1, TBCD, EMG1, BIRC5, RPS11, GMPS, PHF23, CDC45, CAD, SKP2, BNIP1, SKIC2, ZRANB3, HACL1, TECR, TIPIN, MPDU1, SLC39A9, MAP2K5, RBBP5, PNKD, SMYD3, NCAPH, CD2BP2,
GNA15, NTAQ1, NUBP2, IFT122, TTK, ACAT2, CHMP7, SNX11, ARRB2, MSH6, FTSJ1, NACA, FANCF, TMEM242, SCAF8, USP5, ANP32E, TRMT10A, TUBGCP2, CKS1B, POU2AF1, YIPF5, TRIM28, NOLC1, SLC25A37,
NUP133, TMEM101, SRP19, JPT2, PSMC3, CCNB2, TMEM67, RNASEH2B, PHTF1, SSNA1, PRC1, ENY2, MCMBP, NBN, CDC25C, MRPL12, ANAPC11, FDXR, OTUD6B, KIF15, NVL, MMUT, BLVRB, FBXO45, NUTF2,
GOLGA2, RNF2, RXRB, CNOT10, RNF168, FDFT1, CLNS1A, TRA2B, DTL, NTAN1, HMMR, NT5C3A, COLGALT1, H2BC7, MIPOL1, CKAP2L, TICRR, RANBP2, DHX38, PEX2, PPP1CB, OPA1, DDX20, SMARCA5, DBR1,
RPN2, PLAA, TMEM158, EPG5, CDT1, CCP110, SFPQ, NDUFS8, STIL, ITGB3BP, PCNA, SMARCD1, MRFAP1, ATAD5, WDR62, ATL3, AP5Z1, MEPCE, MED14, RPL41, MRPS34, CSTF1, SNORD49B, UVSSA, ATF2,
SNU13, CDCA4, ASPM, HMG20B, SF3A2, SHMT1, SMC1A, PPIP5K2, KARS1, ZCCHC2, HINT3, ATIC, PIM3, PRKCE, RMI2, PTPA, FANCC, DEDD, PRMT5, STK35, ORC2, HMGB2, POMT2, DCLRE1A, SETX,
CTC1, AKT1S1, PHF19, CIZ1, DSCC1, FUS, MTOR, UAP1, CDC42EP4, RSRC1, CHD1L, PYURF, SAYSD1, MAP3K7, DNAJC13, HMBS, VRK3, IFT140, ALG10B, HNRNPA3, KHNYN, WTAP, BRD2, FKBP15, HELLS,
LIMS1, WDR45B, OGDH, AAAS, SCFD1, DLST, EED, ARL6IP6, STK4, PSMC4, AKIP1, CLASP1, KMT2B, NELFE, LRRC57, CDK5, GRK5, TRADD, WRN, NDC80, DNAJB1, CEP128, SMPD4, RAB5C, ALG6,
HELB, NSMCE1, DCAF1, SMC2, PANX1, IFT80, IKZF5, TBCB, FAM76B, MTMR10, ARMC7, PPWD1, HMX2, NUP43, USP1, KIF23, REV3L, KIF4A, PAN2, FANCI, OGFOD3, PPAT, STAT3, HMGB1, POLD3,
CD52, SLC38A2, TIMM9, SCAF1, TEX30, DHFR, PLK4, DTNBP1, EFHD2, SF3B1, STARD4, ADAT3, ARV1, ALDH16A1, CAB39L, SPICE1, ZNG1A, COX10, SNX33, MAPK14, RANBP1, RTEL1, MTCH1, APPL1, TMEM33,
PMS2, LRCH4, H3C10, B3GALNT2, PLA2G4A, CEP55, PARPBP, CERCAM, E2F2, USE1, METRN, RBMX, PIAS4, AURKA, TBP, RANGAP1, OGFOD2, POLD1, CEP250, ZDHHC24, MAP3K11, PAFAH1B2, SOCS4, TUBA1B, SCAF11,
HIRA, UCHL5, CENPN, MORF4L1, MBD5, C2CD3, TPX2, SLC31A1, PRDX4, METTL8, PHIP, RRM1, DPH5, LRRCC1, CTPS1, PRPF3, SYN3, PKMYT1, FAM111A, TMEM86A, RDM1, TMEM43, APOO, EMC3, TMUB2,
OSBPL1A, ERCC1, PCED1A, HELQ, LSM3, JUN, ZFYVE21, BRCC3, NUDT5, ATXN2L, POLE2, NHP2, IRAK4, H4C1, MRM3, DDX50, EME1, RBM8A, TERF2IP, MED18, SUMO2, TBC1D10A, GANAB, BORA, ATP5MC2,
DROSHA, BUB1, CCT6B, GET1, RFC3, POP7, UBAC1, ORC4, NUDC, DYNLRB1, CDC20, EXO1, KNL1, PSMB9, SLC75A1, SDF2L1, SUMO1, ZBTB24, FABP5, RPPH1, HAT1, STRAP, POLA1, IPO9, DUSP1,
STX11, TTC32, NOP2, WDR89, HUS1, UHRF1, SLF1, PYGB, ELOC, BANF1, AGO3, VPS26C, XPO5, FAM219B, RPL37, PRR11, CHAF1B, LRR1, MDH1, ATP6V0E1, TMCO1, SLC11A2, N4BP2L2, FANCA, TADA1,
LTN1, RNASEH2C, MAGEB3, COMMD9, CC2D1A, GMNN, PPP1R37, RAB11B, OGG1, GPAA1, SEPTIN10, KCNK5, TM9SF1, NOP58, LIMK1, NPM1, YTHDC2, MMS22L, MICU1, RAD54L, RSL1D1, DARS2, NUBP1, PHACTR4, LIPT2,
WDR33, DERL3, WDR5B, STAT1, ATM, B3GNT2, MCM10, TMED3, ARL13B, ANAPC1, SRRM1, GEMIN2, MYBL2, LMNA, PAIP2B, MOSPD3, SKAP2, TUBGCP3, RFC4, PPP1CC, RPS3A, LARP7, XRCC5, EIF3F, SH3BGRL3,
RAD50, RPSA, TFAM, DHRS3, HPS5, MDH1B, SLC16A1, ARID3A, ZBTB5, TACO1, ARL4C, CCDC14, ZMYND19, PRIM2, BCL10, TYW1, SSBP4, RAD51, CPAP, TBC1D24, RPUSD1, NDUFB11, QSOX2, HINT1, PITRM1,
CNOT6, ARHGAP35, PLRG1, ZMYM1, MYB, SRSF6, SNW1, TMEM258, HNRNPM, POLE, STX12, FADD, USP39, EXOSC6, PDP1, U2SURP, RRS1, MED29, TINF2, ZNF148, DEPDC1B, SSR3, NOP16, CPOX, AXIN1,
KIF2C, FBXL3, TTC9C, PIGF, AGFG2, PIGO, XRCC2, FADS1, STT3A, SEMA3G, CBLL1, SC5D, LRTOMT, SNORD49A, TRIM27, RNF167, RFC1, RAB6A, XPO1, VPS16, RNFT1, UMPS, SAC3D1, MLLT1, PYCR3,
YME1L1, MTFR2, PRPF38A, NAA50, MTRR, TMA16, TUBD1, ARHGAP19, RGS9, PCDHGC4, COPS3, HMGN1, TMEM243, NRM, KIF18B, SSRP1, BAG6, LRRC14, FIP1L1, UXT, ZFP62, EME2, ZBTB45, CHERP, CLINT1,
FBXO47, DPYSL2, MSH2, WHR1, PTBP3, ATPAF2, UBAC2, SF3A3, ZBTB11, CBX1, METTL18, GPATCH8, RECQL, MED15, LMNB1, SLC16A10, TNPO3, EIF2D, DHX16, ATG16L2, KPNA3, NAP1L4, HMGN5, LY86, PDAP1,
MTF2, HSD17B12, CCDC91, ZC3HAV1, RUFY1, FIZ1, EIF4A2, NCAPG, SNAI2, MDP1, EIF2AK2, MRPL38, STXBP1, SPAG7, TNRC6C, SERHL, NDUFS3, ACTR2, SNORA78, AP2B1, EPC1, TXN2, ITCH, BSG, MRPL40,
LSM4, APOOL, TTC1, KIF13B, GRPEL2, RO60, ATF7, HTATSF1, MRPL42, DPM2, ERI2, UPF3B, FLNB, DPF3, RABL6, POC1A, SF3B2, CBX5, NDUFS7, TRAIP, ABRACL, MRM1, ZWILCH, PHF20, TMEM63B,
TRAPPC1, IDH3B, TXNL4B, KLF7, ZC3H18, ST3GAL1, TOR1AIP2, EXOC5, CDIP1, SNRPD1, UBR7, INTS3, RASSF7, PEX7, CR1L, RBM10, ELMO2, H2AC7, R3HCC1L, GABPA, MED27, TIMM21, NIBAN1, KBTBD4, CDC34,
HSPA14, SHCBP1, TM9SF4, CDCA7L, H3C1, UFSP2, ANAPC2, CNTD1, TIMM8B, MND1, RBL1, CALU, TBCC, RNPS1, RECQL4, HNRNPH1, GOT1, CDKN3, BLVRA, WDR53, MCM4, ASCL4, NUP62, NUP50, MKI67,
CD70, E2F5, DAGLB, SLC7A1, OPN3, RPS2, TSEN34, PHRF1, BTBD8, MEF2B, IRF1, CWC22, SZT2, NOP56, IFT27, HAUS6, MRPL14, SMIM8, ATG16L1, NFATC2IP, FANCD2, H2AC12, INCENP, NUDT18, CKAP2,
PRKDC, MYNN, AZIN1, CSTF3, PPIL4, TIGD3, RPL18, FUT8, SDHD, BLZF1, FKBP5, TCERG1, ZNHIT3, PRAMEF8, RPL3, SHMT2, RIBC1, TAF6, NPAT, CCNT1, PCBP1, AFMID, CCNA2, CBLB, KBTBD8,
SH3BP5L, MAML1, TTF2, ACTL6A, AIMP2, VRK1, CDC25A, KCTD5, JAK3, KASH5, MCM7, RAD51B, FOXRED1, GINS1, MAPKAPK5, APPBP2, CLPP, NUP214, HNRNPD, UQCC5, H4C11, LETM2, DIS3, PIK3C3, DEK,
DUS3L, AFG2A, PIH1D1, GEMIN6, CEP89, COA7, EIF4B, ABCD1, TMX1, MKKS, LMNB2, MTO1, UBB, TBC1D15, LYSET, MAN1B1, SCRN2, CABLES2, CDCA2, BUD31, CEP120, RBBP4, LIN52, DHPS, PRPF18,
TRIM37, CCDC167, POLR1H, PPIG, APMAP, TFPT, ATAD2, PFAS, ZMIZ1, ALMS1, RAD51C, NMT2, DESI2, CCDC18, POLN, EXOSC10, FIGNL1, SAAL1, CRIPT, HMG20A, NOL8, RPL4, WDR48, MVB12A, IWS1,
MIS18BP1, GTSE1, OSCP1, TSFM, MRPL46, MSMO1, CNOT3, CDR2, UBN1, ZNRD2, NUMA1, SLBP, GINS3, KIF20A, DNAJB11, ARB2A, NUP155, NCAPG2, H3C3, RFC2, TRIM9, PTRH2, NSMCE4A, FNBP4, OBI1,
GTF2A1, NUDCD2, VAT1, EIF2B4, UBE2V1, RAB10, INAFM1, RPL11, SLC25A11, SLC25A19, NAA38, MED11, STAG1, CCM2, FCHO1, RPS6KB1, SELPLG, MSH5, USP36, THOC6, POU2F1, TMEM256, RMI1, FMR1, PRKCI,
TXNDC16, FRA10AC1, MAPK7, ABCF2, NDUFB8, ZW10, TK1, GNA11, LZTR1, KIF24, RTN3, PMS1, CDCA5, TTLL5, TAP1, TMEM107, HSF2, ZMYM6, TADA2B, CHCHD1, PDCL, PIAS1, CENPQ, PRPF31, NAP1L1,
RAD9A, UFC1, IQGAP3, BOD1L1, CACTIN, MORN1, HINFP, GSK3B, ALYREF, SPSB3, TPD52L2, VPS35, GPR137C, SLC38A10, CENPH, NBR1, CDC6, TERF1, DNAJC14, CMSS1, POM121, ICE2, IGSF9, DCAF17, KANSL2,
RALGAPA2, MORC3, PPME1, HEXIM2, MRPS33, TOP3A, SNHG9, TFB1M, IFRD2, SIVA1, DNAJB9, LRRC40, CLDN25, RBM48, MITD1, CDC7, SRSF11, EPRS1, METTL9, CLK4, DCAKD, CEP41, CEP70, SCFD2, PWWP2A,
DZIP3, KIF20B, POLR2I, CARHSP1, ECT2, SYNGR4, KIF22, PRPS1, ASH2L, LMBRD2, CLSPN, MED6, SCAI, EXOSC2, UBA2, POLE4, RPL24, ANTKMT, IPO11, AP4M1, HAUS8, CISD1, CNTROB, H4C14, MYO1C,
TXNDC11, ASB1, NEU1, EGR2, RSRC2, TECPR2, EIF4ENIF1, LYRM7, FBXL8, ZFP28, MRPS11, SLC9A5, GLYR1, DDX27, MRPL28, AAMP, COPS5, SUV39H2, VPS52, MRPL18, AP5M1, ABCB6, IRF2BPL, TIPRL, TAF1,
SWI5, ACOT13, TLE4, RPS16, SPDL1, TOE1, ALG8, SENP1, TMEM11, H2AZ1, TUBGCP6, ANAPC5, NEIL3, MAD2L1, DCAF12, HAUS4, ATP5PO, NMT1, NDUFV1, BARD1, EWSR1, DCBLD2, FEM1C, E2F1, ING3,
MDC1, PSMC3IP, PTER, CRAT, SLC25A5, RPL23, USP19, EIF1AD, U2AF1L4, TSLIG1, ARPP19, CENPC, BLM, SEC16B, PDZD11

Experiment (factor, cell type, genome): E2F4 CH12LX MM9
